Relations of Homo sapiens CD247 in MSigDB transcription factor motif sets, through Pathway Commons

CD247 has its expression controlled by DDIT3; ETS1; ETS2; ETV4; ETV7; GABPA; GABPB2; HNF1A; LEF1; MYOG; NFE2L1; REPIN1; SREBF1; STAT5B; TCF3.